Transcription factor: BARX1 (BARX homeobox 1)
Species: Homo sapiens
Database: ChEA3 tissue library, hematopoietic
Content: genes co-expressed with the factor in samples of this tissue

Co-expressed genes (300):
DLX5, SP9, ZIC2, UQCRFS1P2, EEF1A1P5, ASS1, HOXA13, PPP1R27, CTD-3074O7.7, ONECUT2, KCNQ3, ANXA4, FIBCD1, RET, LGR4, HMX2, CHST4, FLRT1, NTSR1, PRELID2P1, HMX3, HS6ST2, AHRR, OR1F1, EPB41L3,
DLX1, WNT6, WNT7B, RP11-350O14.18, PLPPR3, DUSP5P1, RP11-201K10.3, SDC2, NEUROG3, TFAP2A, PDLIM1, GJA3, WBP1LP2, ALDH1L2, RP11-506K19.1, TSKS, NKD2, RPL41P2, RPL13AP5, MRPL50P2, JPH2, PTPRN2, NKX2-2, KIRREL2, BMI1,
PSAT1, RP11-108F13.2, RPS23P8, CYP4F34P, DLX4, SHOX2, GLO1, EPOP, EEF2, RP11-641D5.1, UBL4B, IRX3, CH507-9B2.4, CTB-63M22.1, PABPC1, NXF3, RP11-59K5.1, ABHD17AP6, PRDM13, XPOT, APOC2, HCN2, FCAMR, FOXA1, SATB2,
TP73, CD70, UBE2SP1, PHACTR3, WNT10B, TPT1P11, BEX1, DACH1, RP11-159J3.1, CEBPA, SHMT2, PCDHGC5, TOMM20, VARS1, AP001342.1, KCNN2, ASPNAT, RP11-752P2.2, OR6L2P, RP11-350J20.9, LPCAT1, SLC7A2, CKS1BP3, DHX37, BOP1,
CDKN2C, KCNF1, NDFIP2, CBX8, RPS9, HOXC4, PTGES3, HMGN2P6, AK2, RP11-805F19.4, ACTG1, NUTM2E, MARVELD1, RP11-326I11.1, ARMC10P1, RPP25, XAGE1B, KIAA0930, KCNS1, HOXA11, HSPA8P9, SEMA3G, C1QBP, AC234582.2, PSPC1P2,
UBA2, RPS2, RP11-269M20.2, RPSA2, SOWAHD, RNASEH1P1, NLN, ITGAL, UNC93B1, RPL4, RPL6, GS1-184P14.2, CICP16, STAC3, ATXN10, TPT1, CICP13, LDHAP3, SSBP4, GPR20, SMC4, PGAM1, OCSTAMP, HIGD1AP1, SHISA7,
CIAO2AP2, ELOVL3, RUMY3, RPS6KA1, SOBP, PYGL, HMGN2P3, ECM1, ISM1, HOMER3, OSR2, OVOL1, ROS1, IPO7, AP1S1, DLL1, RPL7L1, PRAG1, ZBTB33, LINC03040, RPS16, PDCD2, SLC4A11, CTD-2228K2.1, MEF2D,
SCD, TGFBR3L, FUT7, CTD-2054N24.1, CES1, EIF4A1, RPS24, DDX21, HSPA8P5, RRS1, FBL, SIRPA, EPRS1, EBF3, GAS6, ABCB10, CYC1, IPO4, NACC2, CCAR2, CAMSAP3, RPL39P5, NPM1P23, FZD2, SIX2,
ATRN, MTHFD1L, MCM4, EIF3H, DDIT4, CAMKK2, SLC25A3, CTD-2530H12.5, IGF2R, BAG6, AKR7A3, BUB3, TBX20, SLC45A4, NPM3, EEF1A1P1, EXOC3, RP1-273G13.1, TMEM54, ABR, HMGA1P8, GIPC3, PGLS, RASA3, CDC50A,
PPP1CC, SEMG1, CEP55, EIF3E, CITED2, UBA52, PTBP1, SREBF1, LRPPRC, NOP14, ERP29, HSPA8P8, HNRNPF, NCR3LG1, ASF1A, ADAT3, WDR5, PRKDC, GPAA1, CACNA2D4, NACA, APH1A, SKA3, ADGRL2, SEPHS2,
KITLG, RPSAP53, CLUH, SLC39A14, SCRIB, CCT8, SH2B2, LRG1, PHF10, RPL12P38, RPL12, NXPH4, E2F6P1, TARS1, POU3F2, CHERP, RP11-395N6.4, TGFA, SYNCRIP, HSPE1P3, LAMP5, SNX18P7, ATP13A1, NIPA2, RAN,
SMTNL2, GNRHR2P1, SNX3, RP11-651P23.4, HSPA9P1, RPL8, MTSS2, KHSRP, EGLN1, CHST13, ADGRA2, DDX54, TRIM9, OR1F2P, NUAK1, STXBP5L, PACSIN3, BRI3BP, RP11-382M14.1, PLPPR2, BAG2, ELAVL1, MYC, HOXA10, ZBTB12
